LRR domain binding
Bos taurus, Gene Ontology annotations

Binding to a LRR domain (leucine rich repeats) of a protein.

Identifier: GO:0030275
Parent terms: is a protein domain specific binding
Child terms with annotated genes: leucine zipper domain binding (4)
Aspect: molecular function
Evidence codes: IEA electronic annotation

Genes annotated directly (2):
- ZXDC (ZXD family zinc finger C): enables, IEA
- STK11 (serine/threonine kinase 11): enables, IEA

Further genes annotated to more specific terms (4):
AATF, ATF2, JDP2, NRL
